retinitis pigmentosa 23
Rattus norvegicus, Rat Genome Database disease ontology annotations

A retinitis pigmentosa that has material basis in mutation in the OFD1 gene on chromosome Xp22.

Identifier: DOID:0110412
Synonyms: RP23
Parent terms: is a X-linked recessive disease; is a retinitis pigmentosa
Evidence codes: ISO sequence orthology

Genes annotated directly (1):
- Ofd1 (Ofd1 centriole and centriolar satellite protein): ISO from OMIM; ISO from ClinVar PMID:17576681
